# epithelial cell maturation

Organism: Homo sapiens
Source: miEAA, miRPathDB GO Biological process mature

microRNAs (8):
hsa-miR-138-5p hsa-miR-196a-5p hsa-miR-200c-5p hsa-miR-22-3p hsa-miR-299-5p hsa-miR-4428 hsa-miR-625-3p hsa-miR-6732-5p
